Organism: Mus musculus
Source: Alliance of Genome Resources disease annotations
Evidence codes: IEA electronic annotation; TAS traceable author statement

Associated genes (1):
- Tbc1d24 (TBC1 domain family, member 24): implicated, TAS (Tbc1d24<em2Tbf>) PMID:30602030 | implicated via orthology, IEA based on TBC1D24 (Hsa)

Disease: developmental and epileptic encephalopathy 16
A developmental and epileptic encephalopathy characterized by seizure onset in the first weeks or months of life, delayed or regression of psychomotor development, and hypotonia that has material basis in homozygous or compound heterozygous mutation in the TBC1D24 gene on chromosome 16p13.
Identifier: DOID:0080449
Synonyms: DEE16; early infantile epileptic encephalopathy 16; EIEE16
Parent terms: is a early infantile epileptic encephalopathy; is a autosomal recessive disease; is a developmental and epileptic encephalopathy
